Organism: Homo sapiens
Source: Enrichr library Rare Diseases AutoRIF Gene Lists
Set type: genes associated with a disease
Resource: https://amp.pharm.mssm.edu/geneshot/

Genes (18):
TEC, UBC, BAD, SRI, GPI, SAG, HIRA, FES, IDS, MAK, MARS1, KIT, CYC1, CD4, CAD, PIP, GAN, BLK

Set: Cyclosporiasis
